# negative regulation of neural crest formation

Organism: Rattus norvegicus
Source: Gene Ontology annotations
Aspect: biological process
Evidence codes: ISO sequence orthology; ISS sequence or structural similarity

Any process that decreases the rate, frequency, or extent of neural crest formation. Neural crest formation is the formation of the specialized region of ectoderm between the neural ectoderm (neural plate) and non-neural ectoderm. The neural crest gives rise to the neural crest cells that migrate away from this region as neural tube formation proceeds.

Genes annotated directly (1):
- Fuz (fuzzy planar cell polarity protein): involved in, ISS; ISO

Identifier: GO:0090301
Parent terms: is a negative regulation of epithelial to mesenchymal transition; is a regulation of neural crest formation
Regulates: negatively regulates neural crest formation
